ZFP1 (ZFP1 zinc finger protein)
Homo sapiens, DoRothEA, low-confidence levels D and E

Confidence scale: A (highest, curated) to E (lowest, predicted from motifs or co-expression)

Confidence E, positive mode of regulation (387):
PAIP1, RIC8B, HERPUD2, DPYD, EIF5A2, MIER3, KLHL23, SNX7, MRFAP1L1, JAZF1, TTC33, SNX18, BRD3, PRNP, PPT1, TMEM170A, ARL10, CASP8AP2, POGLUT2, HTRA2, ZNF184, STARD3NL, SOS2, GNA13, PCM1,
NAE1, SOCS5, KIAA1191, PIK3CA, UBXN2A, CCDC126, YAP1, GOLGA7, SUCLA2, BCAP29, RHOT1, LAMTOR3, HAPSTR1, CMPK1, RALB, TCFL5, DCBLD2, BRMS1L, SLC16A4, ATAD1, SGCE, WDCP, BTBD7, SGTB, QKI,
DYNC1LI1, YWHAQ, DESI2, TMEM184C, TMEM245, SEPTIN10, NFYB, VPS37A, NME7, STX2, RBBP9, SPIN1, RAD21, METTL5, TCF12, SMC3, ZFP37, PFDN4, OAT, NKIRAS1, RSU1, ARL14EP, TMEM123, TIPRL, AKTIP,
BPNT1, TRIM37, ATF1, ZNF286A, EFCAB14, CHM, AKT3, TWSG1, MTMR2, TDRD7, FKBP7, PIGX, ANKRD40, SNX3, BMI1, NAA30, PPP1R21, FBXO30, ZCCHC3, ZNF420, VTA1, MTMR9, ZNF438, GNE, RFK,
MOB1A, EID1, SLAIN2, ATL3, SMARCA1, ZNF615, HIBADH, CUL2, ZNF518B, RAB11FIP2, WASL, CEP19, TLCD4, CEP20, LIPA, CAPZA2, SNX6, CNOT7, CBX1, GOLM2, PDS5B, MAGEE1, PIP4P2, GPRASP3, CCDC127,
UBQLN2, LPCAT2, VEZF1, GPR161, CHML, DZIP3, ITGB1, ARL2BP, SERINC3, RAP1A, DCAF6, SIRT1, SSBP2, ZNF322, RNF38, SCAMP1, MBD5, WWP1, BLTP3B, MTPN, PHAX, ZBTB38, MIER1, GLO1, HMGB1,
UBE2Q2, EIF4E3, TYW3, BBS12, FAM168A, PABPC5, DYNC1I2, MOCS2, CD164, IFIT5, GABPA, GID4, MORF4L1, TAB2, RAB4A, IAH1, RDH14, RNF146, BLOC1S5, BBX, FEM1B, RALBP1, IFT46, SSB, MEAF6,
PNMA1, ZNF32, LATS1, PKD2, PAFAH1B1, LSM14A, WDR47, LIX1L, ANO6, PDCL, DNAJB6, DNAJC8, MFF, ARL6IP1, MKRN2, FAM13B, BMPR1A, ARSK, TMEM64, LCA5, POLR2M, TRMT1L, MDFIC, ZNF570, RAB22A,
PPP3CB, PXK, FAM8A1, RYK, BBS7, BMPR2, RWDD1, BAZ1B, RSRC1, NPTN, SSX2IP, ZYG11B, TTL, SHOC2, DDX50, PSMD10, C9orf40, ZCRB1, ZBTB2, RSF1, ZNF614, PLPBP, CALM1, VAMP3, PCNP,
NBR1, BTBD10, ACVR1, DSTYK, FEZ2, FAM220A, GET1, ERCC4, MEX3C, WIPF2, SEC62, KBTBD6, AIDA, CDC27, NAP1L2, FBXO8, C5orf24, FGFR1OP2, TBC1D1, KATNAL1, SMIM10L1, SUMO2, ATG5, BUB3, ROCK1,
KLHL9, BICD2, JCAD, ESD, FBXL3, FAM20B, SYT11, PAIP2, GABARAPL2, ZNF329, KIAA1143, GGPS1, DCPH1, SLC9A6, MPDZ, CBL, ABI2, PSIP1, SYDE1, IPO7, VTI1B, UBA2, LEPROTL1, TCEAL8, BRD7,
IMPA1, UBE2V2, DIPK2A, SNX27, RNF14, IFTAP, PDCD7, MTNAP1, RAP2A, UBA3, ZNF354A, RDX, APC, EFR3A, SMIM13, USP1, ATE1, ADNP, RAB23, CSNK1G3, PPM1D, SEPTIN7, NECTIN3, ZNF398, CGGBP1,
RBFOX2, ITSN1, KATNA1, GNPDA2, CRKL, SGCB, EXOC5, SAMTOR, TMTC3, CREBL2, RNF2, TCEA1, PAFAH1B2, MANEA, ERC1, MAN1A2, TCAIM, SUMO1, FBXO21, SLC39A6, RB1, ARMC1, CHAMP1, VCF1, ARL6IP5,
THAP1, DEK, RPS6KC1, ATP6AP2, UBTD2, NTAN1, ARL6, HSPA13, TMEM242, NSL1, ZMYND11, TRIM32, PABIR1, RAB33B, TMEM170B, CEP170, APPBP2, ZNF639, ZNF260, GOLPH3L, ZHX1, ARPP19, RAB6A, ISCA1, CRIPT,
MED21, STAG2, TBPL1, ZNF146, USP27X, PTPRA, PJA1, TRIM23, PCMT1, SH3BGRL, HMGN4, CGRRF1, ACTR10, SCRN1, PYGO1, TMPO, CEP97, RBBP5, ITGB1BP1, ASNSD1, NCKAP1, UBXN2B, RLIG1, CCSER2, SMARCE1,
PFN2, DCUN1D4, NSMCE3, MSL2, TOR1AIP1, GUCY1B1, KPNA3, KLHL7, DNAL1, RBM18, SPART, DCLRE1A
